# guanyl-nucleotide exchange factor adaptor activity

Organism: Gallus gallus
Source: Gene Ontology annotations
Aspect: molecular function
Evidence codes: IEA electronic annotation

The binding activity of a molecule that brings together a guanyl-nucleotide exchange factor and one or more other proteins, permitting them to function in a coordinated way.

Genes annotated directly (1):
- GRB2 (growth factor receptor bound protein 2): enables, IEA

Identifier: GO:0005091
Parent terms: is a protein-macromolecule adaptor activity; is a GTPase regulator activity
